Organism: Homo sapiens
Source: DSigDB
Evidence: PubChem bioassay activity

Targets (6):
- ABCB1 (ATP binding cassette subfamily B member 1)
- AR (androgen receptor): Ratio Potency (uM) 0.142449 uM; Potency 0.3438 uM; Potency 0.4216 uM; Ratio Potency (uM) 0.528725 uM
- ESR1 (estrogen receptor 1): Potency 0.6682 uM; Potency 0.8413 uM; Potency 1.5089 uM; Ratio Potency (uM) 1.89773 uM
- NR3C1 (nuclear receptor subfamily 3 group C member 1): Potency 1.693 uM
- TRA (T cell receptor alpha locus)
- USP1 (ubiquitin specific peptidase 1): Potency 50.1187 uM

Compound: ethisterone
